Sporadic Creutzfeldt-Jakob Disease
Rattus norvegicus, Rat Genome Database disease ontology annotations

Identifier: DOID:9000794
Parent terms: is a Creutzfeldt-Jakob disease
Evidence codes: ISO sequence orthology

Genes annotated directly (7):
- Eif2ak2 (eukaryotic translation initiation factor 2-alpha kinase 2): ISO PMID:19151623
- Gucy1b1 (guanylate cyclase 1 soluble subunit beta 1): ISO PMID:15571982
- Mapt (microtubule-associated protein tau): ISO PMID:27929120
- Nefh (neurofilament heavy chain): ISO PMID:27929120
- Nefl (neurofilament light chain): ISO PMID:27929120 | severity, ISO PMID:29391125
- S100b (S100 calcium binding protein B): ISO PMID:27929120
- Ywhag (tyrosine 3-monooxygenase/tryptophan 5-monooxygenase activation protein, gamma): ISO PMID:27929120
